RNA-binding protein and cell line: DHX30 K562
Species: Homo sapiens
Database: ENCODE eCLIP, as collected in the RBP Gene Set Collection v1.0
Content: genes whose RNA carries reproducible eCLIP peaks of the protein in the named cell line

Bound RNAs (296):
ZNF692, TNK2, MIR17HG, FBRSL1, OAZ1, ZNF316, IER2, ARHGAP39, ASPSCR1, SKI, UBE3C, DLGAP4-AS1, RILPL1, PIAS4, MTCO1P12, LINC00963, SPRED2, BCOR, PRKAR2B, NORAD, C3, FAM178B, ATXN2, LSS, GPI,
RBM12, MAN2A2, NME4, GRB10, TF, ESYT2, GSE1, SEC14L1, UBP1, CDK2AP1, MAPKAPK2, NUMBL, HMGA1, NSUN6, FSCN1, SH2B1, AHSG, TIMM13, ELL, ULK1, HMGN2, PPP1R14B, DSCR4, AGAP3, TMEM242,
F11-AS1, ACTB, IRF2BP2, RNF187, NOL4L, AKAP6, ODC1, ROR2, SPI1, DVL1, GNAS, MLLT1, TMUB1, CCNA2, PNPLA7, MTCO1P23, DIDO1, SEMA4C, PHF10, TMEM9, SLC19A1, RAB40C, PDCD6-AHRR, CEP72, ALKBH5,
STK11, KLHDC4, KCTD3, C11orf24, CFD, FOXK2, CTSZ, CUX1, ISYNA1, HPCAL1, SFT2D1, TPM4, TRAP1, BBC3, EIPR1, CYC1, SQSTM1, CFL1, GATA2-AS1, ARHGEF10, CCNY, PKN1, MTCL2, SRP14-DT, LINC00115,
PRKCB, VARS1, DAZAP1, MIR4485, SELENOH, PKNOX1, GNB1, INSIG1, OPA1, BSG, CNOT6L, LSM4, NEAT1, MLXIP, CTBP2, MAD1L1, WDR4, PFKL, SLC6A8, DOT1L, KCNJ6, NR2F6, PXMP2, HNRNPF, PTBP1,
NT5DC2, PSMD3, UBAC1, TBC1D22A, IGF2BP3, ABL1, TMEM74B, GET4, MICALL2, ANKRD11, NDUFS7, ACTN4, GAK, CENPM, AGT, ADARB1, RFK, CCDC57, NPLOC4, FAAP20, FZR1, STRBP, EGFL7, NSD2, SAP30,
MTA2, MTND4P35, TMX2, TRIB3, KDM4B, EHBP1L1, SDF4, TLE5, ABCB10, ALB, SSBP4, AMBP, RREB1, CTDNEP1, COL18A1, RPS6, EHMT1, PTP4A2, HMGXB3, CTC1, SYNCRIP, CPNE1, LENG8, CDYL, FGFR3,
YDJC, PLXNA3, TSPEAR-AS1, CALM2, PIP5K1C, SLC2A4RG, ERICH1, CTBP1, PTTG1IP, MIR3667HG, PEPD, AGAP1, BTBD2, ROCK2, MNMIP1, SERPINA1, APOB, TGFB1, EGLN1, KIF5C-AS1, CCDC85B, KMT5C, GFOD3P, DHX9, AGRN,
UNKL, CPA6, SYNGR3, GAS6, BICRA, EPIC1, FASN, CRLS1, ERCC1, DYRK1A, TAF4, SLK, ZFPM1, TOM1, ARFRP1, HIC2, SSBP3, KLHDC3, ARID3A, PPP2R2D, FAM120B, CXXC5, MARCHF6, FN1, MC1R,
DRD4, SLC7A1, YWHAE, DHFR, EMC10, PCGF3, ST3GAL2, GATA1, CAPN15, IKZF1, GUK1, EIF3B, GP1BB, PDCD6, SAP25, NUP210, ZNF598, MTCO1P2, KMT5A, NFIC, CBFA2T3, PHRF1, IGFBP1, YWHAZ, ABO,
ASMTL-AS1, MAZ, MELTF, TNKS, ST3GAL3, CDC42, MLF1, TOR4A, ADGRE2, MTCYBP18, PCBD2, C1QTNF12, LARP1, PLEKHM1, XBP1, TRIM28, ATP6V0B, BCR, APBA2, PDCD2, PTMA, SORT1, STAT5B, TMC6, ELOVL6,
USP7, AFG3L2, NCOR2, DHRS3, GRK2, MED13L, AFDN, KAT2B, AHDC1, ARID1A, EIF4A1, SUN1, EZH2, KBTBD11-OT1, AFP, SENP3-EIF4A1, ANKLE2, LRCH4, RANBP1, PHF2, RABL6
